Organism: Homo sapiens
Source: Gene Ontology annotations
Aspect: biological process
Evidence codes: IEA electronic annotation; ISS sequence or structural similarity

Genes annotated directly (2):
- SULF1 (sulfatase 1): involved in, ISS; IEA
- SULF2 (sulfatase 2): involved in, ISS; IEA

GO term: esophagus smooth muscle contraction
A process in which force is generated within smooth muscle tissue, resulting in a change in muscle geometry. This process occurs in the esophagus. Force generation involves a chemo-mechanical energy conversion step that is carried out by the actin/myosin complex activity, which generates force through ATP hydrolysis. The esophagus is the muscular membranous segment between the pharynx and the stomach in the upper gastrointestinal tract.
Identifier: GO:0014846
Parent terms: is a gastro-intestinal system smooth muscle contraction
